Organism: Homo sapiens
Source: Orphanet rare diseases and associated genes

Associated genes (1):
- RFC1 (replication factor C subunit 1): disease-causing germline mutation(s), PMID:30926972

Disease: Cerebellar ataxia with neuropathy and bilateral vestibular areflexia syndrome
A rare slowly progressive autosomal recessive syndromic cerebellar ataxia characterized by late-onset cerebellar dysfunction (including gait and limb ataxia, nystagmus, and dysarthria), bilateral vestibulopathy (abnormal vestibulo-ocular reflex), and axonal sensory neuropathy. Variable features may include chronic cough and autonomic dysfunction. Brain imaging usually shows cerebellar atrophy.
Identifier: ORPHA:504476
Parent terms: is a Cerebellar ataxia with peripheral neuropathy; is a Autosomal recessive syndromic cerebellar ataxia; is a Rare otorhinolaryngologic disease
